ML073 Analog
Homo sapiens, Probes & Drugs

Targets (10):
- PTPN11 (protein tyrosine phosphatase non-receptor type 11): biochemical pActivity 4.7
- ALDH1A1 (aldehyde dehydrogenase 1 family member A1): biochemical pActivity 5.45
- MAPT (microtubule associated protein tau): biochemical pActivity 4.55
- HPGD (15-hydroxyprostaglandin dehydrogenase): biochemical pActivity 4.55
- IMPA1 (inositol monophosphatase 1): biochemical pActivity 4.9
- NPSR1 (neuropeptide S receptor 1): biochemical pActivity 4.6
- HSD17B10 (hydroxysteroid 17-beta dehydrogenase 10): biochemical pActivity 4.4
- RXFP1 (relaxin family peptide receptor 1): biochemical pActivity 4.4
- POLB (DNA polymerase beta): biochemical pActivity 5.15
- KDM4E (lysine demethylase 4E): biochemical pActivity 5.0
